Organism: Homo sapiens
Source: Harmonizome dataset DISEASES Text-mining Gene-Disease Association Evidence Scores
Set type: disease
Association: gene-disease associations from automated text-mining of biomedical literature
Measurement: association by text-mining

Genes (4):
CD300E, NDUFS3, DPT, IL1B

Set: tungiasis
A parasitic ectoparasitic infectious disease that is an inflammatory skin disease caused by the parasitic infestation of the female chigoe flea, Tunga penetrans in animals and humans. The symptoms include skin inflammation, severe pain, itching, and a lesion at the site of infection that is characterized by a black dot at the center of a swollen red lesion, surrounded a white halo. (Human Disease Ontology, DOID_0050266)
